Carbamazepine Metabolism Pathway
Rattus norvegicus, PathWhiz, Enrichment Map gene sets

Identifier: PW000610
Note: members projected from human orthologs

Genes (4):
Cyp3a9, Ephx1, Cyp3a73, Cyp2b2
